Organism: Homo sapiens
Source: ChEA3 tissue library, endocrine glands
Content: genes co-expressed with the factor in samples of this tissue

Co-expressed genes (300):
ZNF517, GABARAPL2, NPRL3, NLRP7, FBXO9, TMEM200B, WAS, RP11-571F15.2, YPEL3, DPM2, C2orf15, HECTD3, TTBK1, EFCAB8, DPCD, PHOSPHO1, GPHA2, RP11-1018J11.1, TMCC2, GGA3, SMIM1, TERF2IP, AC004019.10, NPW, SLC6A9,
COQ8B, SLC17A4, CCDC174, IFT52, XPO7, SMIM5, AC074121.4, FRG1FP, EEF1A1P27, RP11-791G16.2, RP11-402J6.3, RBP7, LMO2, ABCC13, PPIAP31, CIAO1, CTD-2313D3.1, HOXB5, AL031664.1, RP11-548H18.2, RTCB, MIGA1, CNIH4, PDCL2, H1-12P,
SEPSECS, KRTCAP3, BPGM, CTC-756D1.1, DCTN2, CRIP3, SERPINI1, ELOBP1, CD46P1, H2AZP3, CYB561D1, CA8, TRIM10, GYPB, SMIM45, GIP, IQCF1, BTNL2, MEIKIN, TRBV5-1, CCRL2, TSPO2, IGSF9, RP11-428F18.2, UBALD1,
GS1-542M4.3, EPB42, SPTA1, RP11-42O15.2, RP11-76H14.2, CIBAR1P1, RP3-468K18.7, MTCYBP22, SEMG2, VN1R48P, SYN2, RP1-102E24.1, RHAG, ARG1, FTLP15, AC136612.1, RP11-350E12.5, CT45A6, HMBS, SDCBPP3, TSHZ1, RP11-466F5.6, COPS8P2, RP11-47F1.1, SBK1,
AC019129.1, RP11-700F16.2, AC005086.1, CR1L, HNRNPA1P41, DMRTB1, TCEAL6, H3C4, RAD17P1, ABCG2, RP11-363H12.1, LYL1, TESC, ZCWPW1, TMCO5B, CLIC4P1, RPL12P30, RPLP0P7, HIGD1AP16, PSTPIP1, RP1-99E18.2, SLC25A38P1, TARS2, ATOSB, ERICH3,
ESX1, TBCC, TMIE, BCL9, RPL30P4, NOL4, RPL7P24, SOX12, GID8, SACK1E, PROK1, RPL31P11, ABC13-47656900H15.1, RPS3AP25, TMEM37, MSRA, RP11-347H15.5, PAX4, ST6GALNAC1, TMEM203, AC074141.3, ZMYM6, KLHL34, RPL13AP25, SIRT7,
VCF2, PTGES3P3, ACTG1P21, YIPF6, CNGB1, ZNF23, HIGD1A, RP11-147K6.1, FBRS, NUDT11, NEDD8-MDP1, DGCR2, FTH1P11, KRCC1, ADAMTS13, GYPA, RP11-254A17.1, HBM, RANBP10, CTC-340A15.1, ZNF534, ACHE, PYM1, AC092155.1, NPFF,
CCDC33, OR8B5P, CISD2, TCP11L2, AL021546.6, PIK3R2, BRD9, ZNF746, IRF2BP1, FBXO17, RBM22, ACTL11P, IPO8P1, RSPH9, ERMAP, RP11-64D22.1, NHSL3, DCAF12, ZNF501, PAK6, NFIX, SAP18, LINC03040, LMBRD1, CPNE1,
BCL6B, CAGE1, ASAH2, RHBDD2, NFE2, BCL7B, FBXL9P, RNF10, MORN4, SOX18, MACROD1, ZNF98, HSD17B10, CYP4X1, SLC8A2, HNRNPA0, PPP3CB, FTH1P20, C1DP1, ZNF560, NDUFB4P11, ERICH1, MAU2, FAM182B, ELAVL3,
PHF11, ISCU, CCDC106, KCNN2, GPR27, TMX2, PARS2, RTL4, NKPD1, FAM167B, NPM1P25, ZCCHC14, SLC22A4, CENPS-CORT, NABP2, SORBS1, GRAP2, NKD2, SPMIP4, DYDC2, CDC42EP4, CTBP1, PPP2R2C, TAF6, ICAM4,
SLC9A8, NMUR1, GSKIP, ZNRD2, UBBP5, FAM133DP, TSPYL1, RAB39B, SH3BGR, GARIN5A, SCPEP1, CYP4F62P, HPS4, TMEM229B, RP3-454G6.2, CHMP5, CNNM1, ARL1, RP11-270C12.3, PRX, RPL3, CFAP65, TCEANC, SOX6, HOXB13,
CCDC12, BAZ2A, IBA57, RABGGTA, RSAD2, MAGED2, PDCD2, CHPF, RNF182, BSN, PLEKHH3, RP11-618P17.4, TSPAN3, MED29, EIF2S3B, INTS6L, HERC2P2, CIMAP3, ACTBP1, NPIPB15, ZMYM3, ARHGEF40, CSNK1D, PGRMC2, AHSP

Transcription factor: IKZF4 (IKAROS family zinc finger 4)
